Organism: Homo sapiens
Source: Enrichr library DSigDB
Set type: genes related to a drug: targets, kinase assay hits, perturbation signatures and literature links
Resource: http://tanlab.ucdenver.edu/DSigDB/DSigDBv1.0/

Genes (23):
CYP1A1, UGT2B15, HSPB8, CYP1A2, PGR, SLC22A2, ADIPOQ, TFF1, CYP19A1, ESR1, CYP2C19, LEP, AR, FABP4, FASN, PPARG, ESR2, NCOA2, NFE2L2, CYP1B1, ESRRG, CCND1, CEBPA

Set: Butyl 4-hydroxybenzoate CTD 00001781
